Organism: Homo sapiens
Source: UniBind robust binding sites (part 2 of 2)
Method: ChIP-seq peaks with a well-placed motif match, within 1000 bases of a transcription start site; from most of the collection's experiments

Genes with a site, most supported first, continued:
CYSLTR2, CAB39L, SETDB2, EBPL, RNA5SP28, GUCY1B2, INTS6-AS1, RN7SL413P, NEK3, CKAP2, CKAP2-DT, ENSG00000250299, ENSG00000273784, PCDH17, RNA5SP30, RNA5SP31, AL158038.1, ENSG00000229910, KLF12, LINC00347, LOC124903183, LOC124903185, AL139002.1, RNU6-67P, SLITRK1,
RPL29P29, MIR17HG, GPR180, ENSG00000286334, FARP1, DOCK9, GGACT, NALCN, ENSG00000229975, MIR4705, FGF14-IT1, FGF14-AS2, ERCC5, DAOA-AS1, EFNB2, AL445649.1, NALF1, AL359436.1, AL157762.1, TNFSF13B, ENSG00000229792, LINC00676, ATP11A, ENSG00000274922, MCF2L,
F7, TMEM255B, ENSG00000229723, ANG, NDRG2, TRD-AS1, TRAJ50, TRAJ51, TRAJ33, TRAJ32, TRAJ21, TRAJ20, TRAJ4, TRAJ3, DAD1, REM2, ACIN1, EFS, THTPA, RPS27AP4, SNX6, ENSG00000151327, PSMA6, NFKBIA, BRMS1L,
AL162311.3, KLHL28, TOGARAM1, ENSG00000257900, RN7SL3, ARF6, ENSG00000258711, TRIM9, FRMD6, ENSG00000258537, ENSG00000258694, MIR4308, KTN1, KTN1-AS1, LINC00520, TIMM9, KIAA0586, PPM1A, HIF1A-AS3, MTHFD1, ENSG00000234911, ENSG00000270975, DDX18P1, EXD2, SRSF5,
SLC8A3, SNORD56B, AC005280.1, HEATR4, COQ6, FAM161B, ALDH6A1, LIN52, PGF, EIF2B2, RNU4ATAC14P, AF111167.1, ENSG00000289340, ENSG00000259687, TGFB3, AF111169.2, TMED8, SAMD15, STON2, LINC02309, PTPN21, AL162171.1, NRDE2, ENSG00000275198, LINC00642,
GPR68, ENSG00000258446, CCDC88C-DT, GOLGA5, ENSG00000279593, SERPINA6, AK7, PAPOLA, ENSG00000260806, AL137786.3, AL162151.3, EVL, RN7SKP92, BEGAIN, MEG3, RTL1, SNORD114-1, ENSG00000259161, AL118558.3, ENSG00000289482, AL118558.4, HSP90AA1, MOK, MIR4309, RPL23AP11,
MARK3, KLC1, AL049840.5, AL512357.1, AL583722.3, AHNAK2, IGHJ6, IGHJ2, IGHJ1, IGHJ1P, IGHD7-27, IGHJ2P, IGHJ4, IGHJ3, IGHD5-24, IGHD5-12, IGHV3-30, MKRN3, ARHGAP11B-DT, ARHGAP11B, TRPM1, KLF13, FMN1, ENSG00000215296, EMC7,
PGBD4, GOLGA8B, MEIS2, ENSG00000288808, LOC105370777, ENSG00000259269, ENSG00000259409, CCDC9B, CCDC32, RMDN3, INO80, MAPKBP1, MIR4310, SPTBN5, SNAP23, UBR1, TP53BP1, MAP1A, RNU6-554P, TRIM69, SHF, ENSG00000259433, SECISBP2L, AHCYP7, USP8,
AC020891.2, MIR7973-2, ENSG00000259296, MAPK6, LEO1, AC023906.3, CCPG1, PIERCE2, AC025271.4, AC018904.2, MINDY2, MINDY2-DT, CCNB2, RORA, ENSG00000259466, TLN2, TPM1, ENSG00000259498, LOC124900364, AC100830.2, AC100830.3, OAZ2, CLPX, CILP, RNU5B-1,
IGDCC3, ENSG00000289992, MAP2K1, SMAD3-AS1, CORO2B, ENSG00000289998, ANP32A, ENSG00000259286, LINC02205, AC009434.1, ENSG00000259532, HEXA, HEXA-AS1, ENSG00000260729, LINC02259, ISLR2, ISLR2-AS1, STRA6, CCDC33-AS1, ENSG00000261606, PPCDC, PRMT2IP, LOC101929408, ISL2, PSTPIP1,
TSPAN3, LOC105370906, LINGO1-AS1, CHRNA5, ENSG00000238166, RASGRF1-AS1, ENSG00000289561, FAH, BTBD1, MIR4515, AC103876.1, ENSG00000291028, NMB, ZNF592, ENSG00000291212, MIR548AP, ENSG00000259569, LINC01586, MIR9-3, MIR9-3HG, ANPEP, ARPIN, ARPIN-AP3S2, SEMA4B, NGRN,
ENSG00000275674, RN7SL736P, CRAT37, AC116903.1, AC091544.7, AC106028.2, AC106028.4, ENSG00000272888, ENSG00000289200, MIR3175, RGMA, ENSG00000288991, ENSG00000258754, ENSG00000258476, AC019254.1, ENSG00000289271, MIR3176, LMF1-AS1, SSTR5, SSTR5-AS1, PERCC1, PKD1, MIR3180-5, BRICD5, AC009065.7,
ECI1, ABCA3, ABCA17P, TEDC2-AS1, ENSG00000215154, LOC652276, FLYWCH2, LINC00921, ENSG00000290183, NAA60, ENSG00000263212, ENSG00000288935, GLIS2-AS1, VASN, SEPTIN12, SMIM22, ENSG00000285952, EEF2KMT, AC026458.2, RBFOX1, NUBP1, ENSG00000289073, GSPT1, CPPED1, ERCC4,
MRTFB, NOMO1, PKD1P6, AC126763.1, MIR3180-4, AC009152.1, ENSG00000260905, HS3ST2, LOC107984851, USP31, LINC01567, LOC100128079, XPO6, LOC101928188, AC009093.4, SEZ6L2, ALDOA, AC093512.1, ENSG00000261416, PRR14, PHKG2, MIR762HG, MIR4519, ZNF668, AC135050.4,
BCKDK, TGFB1I1, ENSG00000280132, RBM22P12, SHCBP1, ZNF423, AC027348.1, ADCY7, AC007728.3, ENSG00000279427, CHD9, ENSG00000279589, AC007497.1, MMP2, ENSG00000260186, ENSG00000246898, ENSG00000260851, CMTM3, ENSG00000262691, CDH3, CDH3-AS1, RN7SL279P, ENSG00000279412, ENSG00000279123, AC004943.1,
ENSG00000261227, ZNRF1, AC099508.1, AC009054.1, ENSG00000291051, NUDT7, AC046158.2, AC092130.1, ENSG00000279476, CMIP, MIR6504, MPHOSPH6, ENSG00000261029, AC092275.1, ENSG00000260795, NR3C1P1, AC105429.1, ENSG00000260498, MIR6775, GALNS, TRAPPC2L, ENSG00000205018, ENSG00000261226, CBFA2T3, ENSG00000267048,
TUBB3, AC092143.2, ENSG00000262708, ABR, YWHAE, MYO1C, SLC43A2, MIR22, AC090617.1, SMG6, ENSG00000278941, RAP1GAP2, AC087292.1, AC127521.1, PFN1, SPAG7, AC004771.4, NUP88, RPAIN, DERL2, MIS12, TMEM95, AC026954.3, NLGN2, TMEM256,
ENSG00000262481, SENP3, WRAP53, DNAH2, NAA38, CHD3, PER1, RANGRF, MYH10, MYH3, AC002347.1, SCO1, ADPRM, AC015908.3, SNORA74, ZNF286A, ENSG00000255104, ENSG00000290979, LINC02090, MPRIP, AC104024.4, SMCR5, DRG2, SMCR8, TOP3A,
MIR6778, SLC47A1P1, ENSG00000290544, ALDH3A1, AKAP10, LINC01563, MAP2K3, PDLIM1P2, LINC02693, ENSG00000264689, VTN, RPL23A, SNORD42B, TRAF4, AC010761.2, AC010761.4, DHRS13, NUFIP2, ENSG00000264031, CORO6, AC023389.1, EFCAB5, AC005562.1, ENSG00000248121, ENSG00000290395,
ENSG00000278977, ENSG00000277511, AC026620.1, AC011824.1, AC024614.2, TMEM132E, ENSG00000278860, ENSG00000264174, AC022903.1, TADA2A, LOC101929494, RNA5SP440, CISD3, LOC100287808, PCGF2, MIR6779, FBXO47, RARA, IGFBP4, KRT42P, ACLY, KCNH4, ATP6V0A1, ENSG00000267765, PTGES3L-AARSD1,
RUNDC1, PTGES3L, LINC00910, ENSG00000288909, ENSG00000288877, RNU6-453P, FZD2, PLEKHM1, WNT3, CDC27, KPNB1, KPNB1-DT, OSBPL7, NFE2L1, NFE2L1-DT, GIP, ZNF652, ZNF652-AS1, ENSG00000229944, NGFR, ENSG00000279036, FAM117A, KAT7, AC027801.3, ENSG00000250282,
RSAD1, NME2, ENSG00000227011, ENSG00000263252, ENSG00000262271, COX11, STXBP4, ANKFN1, COIL, MRPS23, ENSG00000264914, VEZF1, TSPOAP1-AS1, AC025521.1, VMP1, PTRH2, TUBD1, RPS6KB1, USP32, AC005746.3, AC005746.1, ENSG00000289926, AC005901.1, BRIP1, RNU7-52P,
CYB561, ACE, STRADA, SMARCD2, ERN1, ENSG00000289957, TEX2, ENSG00000264057, AMZ2P1, ENSG00000289587, LOC124904047, ENSG00000237854, LOC124904048, ENSG00000291214, LINC02097, LINC02003, LINC00469, TTYH2, MGC16275, NAT9, SLC38A12, SLC25A19, GRB2, ENSG00000265342, MIR3678,
ACOX1, TEN1, TEN1-CDK3, CYGB, JMJD6, METTL23, SRSF2, AC111182.1, LOC112268198, LOC400622, RNU1-80P, ENSG00000279886, ENSG00000267676, LGALS3BP, C1QTNF1-AS1, C1QTNF1, AC100791.2, AC100791.3, GAA, SLC26A11, SGSH, LOC124904076, AC127496.4, PVALEF, SLC25A10,
ANAPC11, ALYREF, AC145207.7, ASPSCR1, CCDC57, AC132872.2, AC132872.1, LINC01970, TBCD, AC144831.1, TYMS, ENSG00000176912, AP001178.1, NDC80, METTL4, MYL12A, AP005329.3, ZBTB14, EPB41L3, AP005202.1, ARHGAP28, ENSG00000266441, LOC124904242, AP005900.1, AP000864.1,
RNA5SP449, AP005271.1, AP006219.1, PTPN2, CEP192, ENSG00000266969, AC106037.3, RBBP8, AC090912.1, MIR4741, IMPACT, CDH2, RNF138, ENSG00000265008, ENSG00000267583, MIR3929, ELP2, SLC39A6, ENSG00000288917, CELF4, LOC124904288, RPL12P40, LINC01902, LINC00907, RIT2,
AC100779.1, SETBP1-DT, ENSG00000280365, ARK2N, ENSG00000286583, CTIF, DYM-AS1, C18orf32, AC100778.3, MIR1539, AC091044.1, ME2, AC027584.1, AC006305.1, WDR7, TXNL1, AC027097.2, ENSG00000260440, AC105094.2, RNF152, PHLPP1, VPS4B, LOC100418959, DOK6, RTTN,
LOC105372180, ENSG00000288828, LOC100421257, CBLN2, AC079070.1, TIMM21, FBXO15, PTGR3, ENSG00000266844, ENSG00000286186, PTBP1, ARHGAP45, CIRBP, NDUFS7, APC2, REEP6, PCSK4, MKNK2, FZR1, MFSD12, AC005786.2, SIRT6, ANKRD24, TMIGD2, MIR7-3HG,
UHRF1, LOC105372253, CATSPERD, LONP1, INSR, EVI5L, SNAPC2, TIMM44, AC010336.8, RAB11B, MIR4999, RAB11B-AS1, MARCHF2, ZNF317, MIR4322, ENSG00000167807, FDX2, TYK2, PDE4A, QTRT1, MIR199A1, PRKCSH, ODAD3, ELOF1, ENSG00000289985,
ZNF823, ZNF441, ZNF700, ENSG00000267179, ZNF433, ZNF433-AS1, ENSG00000213297, ZNF625, ZNF136, ENSG00000196826, ZNF564, AC018761.3, RNASEH2A, CALR, ENSG00000279044, DCAF15, RLN3, ENSG00000266913, AC004257.1, AP1M1, AC020911.3, SMIM7, ENSG00000268790, F2RL3, ENSG00000273654,
MPV17L2, JUND, MIR3188, LSM4, KXD1, CRTC1, SLC25A42, ZNF253, ZNF708, ZNF681, AC005381.1, ENSG00000279387, ZNF536, DPY19L3, DPY19L3-DT, ENSG00000267245, PEPD, CHST8, KCTD15, ENSG00000269811, ENSG00000279971, ZNF181, AC020910.5, LINC02965, ZNF792,
FFAR3, HCST, NFKBID, THAP8, ENSG00000280023, ZNF146, ZNF565, ZNF829, ZNF568, LINC01535, ZNF875, ZNF570, ZNF569, ZFP30, SIRT2, NFKBIB, GMFG, SAMD4B, AC011445.2, ENSG00000288919, PLEKHG2, RPS16, ZNF546, ZNF780B, PLD3,
SPTBN4, NUMBL, EGLN2, AXL, HNRNPUL1, B3GNT8, RABAC1, ATP1A3, ENSG00000285505, GRIK5, ENSG00000213904, ZNF155, ZNF230, ZNF230-DT, ZNF223, ZNF225-AS1, ZNF225, ERCC1, PPM1N, EML2, QPCTL, SNRPD2, ENSG00000267395, HIF3A, DACT3,
DACT3-AS1, PRKD2, MIR3190, MIR3191, CCDC9, AC008532.1, AC011466.1, AC022154.1, FGF21, BCAT2, HSD17B14, TULP2, SAXO3, PRR12, RRAS, SCAF1, PRMT1, FUZ, LOC105372441, KLKP1, PPP2R1A, ZNF888, ENSG00000269646, ZNF321P, AC010328.1,
ZNF525, ZNF813, PPP1R12C, AC010327.8, PTPRH, AC010327.5, AC010327.7, KMT5C, AC020922.4, ENSG00000267706, AC020922.3, SSC5D, ZNF444, ENSG00000266907, ENSG00000267145, ZNF8-ERVK3-1, ZNF8-DT, ZNF8, ENSG00000267858, ENSG00000283766, MYT1L, AC011995.1, AC019118.2, TRAPPC12, ADI1,
LOC124907725, COLEC11, AC010907.1, RSAD2, CMPK2, ENSG00000230515, LOC101929510, ENSG00000236790, ENSG00000243491, ENSG00000289033, SLC66A3, LOC105373429, LPIN1, AC073062.1, RNU6-1288P, NBAS, DDX1, MYCN, MYCNOS, LOC124900535, ENSG00000226041, AC010745.2, AC010745.4, AC008164.1, SMC6,
AC012065.1, AC009228.1, DNAJC27, DNAJC27-AS1, OTOF, AC015977.2, DPYSL5, AGBL5, AGBL5-AS1, EMILIN1, KHK, ZNF513, NRBP1, CCDC121, GPN1, SUPT7L, SLC4A1AP, LOC105374378, MRPL33, AC074011.1, PCARE, ALK, LBH, AC009305.1, GALNT14,
EHD3, MEMO1, FEZ2, LINC03063, CDC42EP3, CYP1B1-AS1, CYP1B1, SOS1, ENSG00000288992, AC013480.1, ZFP36L2, LINC01126, SIX2, ENSG00000228481, ENSG00000279254, AC073283.2, FOXN2, LOC105374593, PSME4, ACYP2, ENSG00000289065, SPTBN1, ENSG00000227799, VRK2, AC068193.1,
FAM161A, ENSG00000289247, EHBP1, AC012368.1, LOC105369167, ENSG00000226819, LOC101927661, LINC01829, PNO1, DNAAF10, CNRIP1, PROKR1, NFU1, NAGK, AC007881.3, WDR54, ENSG00000159239, C2orf81, AC005041.3, HK2, HK2-DT, GCFC2, AC005034.6, AC068616.3, RNA5SP98,
ENSG00000230237, LINC01964, PARTICL, SFTPB, KDM3A, LSP1P4, ZNF892, ENSG00000289370, AC012307.1, STARD7, ANKRD39, MITD1, MRPL30, REV1, CREG2, LINC01870, ENSG00000281162, ENSG00000288565, ENSG00000290119, UXS1, AC005040.2, LINC01886, AC064869.1, SULT1C3, RANBP2,
AC068491.3, TMEM87B, SLC20A1, ENSG00000237753, DDX18, INSIG2, ENSG00000224410, ENSG00000235128, NIFKP9, CYP27C1, MAP3K2-DT, MIR4783, IWS1, MYO7B, POLR2D, RNA5SP103, AC068483.1, SMPD4, MZT2B, NOC2LP1, ENSG00000234398, MED15P5, MTCO2P7, MTATP6P7, AC140481.2,
PLEKHB2, ENSG00000230992, ENSG00000228721, MCM6, CXCR4, ENSG00000289974, AC078851.1, QTMAN-AS1, AC009951.5, ENSG00000279166, ENSG00000232606, ENSG00000287115, TEX41, KIF5C, RIF1, GALNT13, PKP4, CCDC148, TANC1, WDSUB1, BAZ2B, BAZ2B-AS1, MARCHF7, AC009961.1, RBMS1,
TTC21B, CERS6, ENSG00000213160, MYO3B, GORASP2, PDK1, ENSG00000225205, CHRNA1, HOXD3, AC074286.1, AGPS-DT, IFT70B, AC068196.1, ENSG00000234663, AC021851.2, AC093639.1, ZNF804A, LOC105373780, ZC3H15, ENSG00000227227, GULP1, MSTN, HIBCH, STAT1, LINC01825,
CCDC150, ENSG00000282836, COQ10B, AOX2P, ORC2, ENSG00000183308, CFLAR-AS1, CATSPERT, TMEM237, AC007279.2, MPP4, ALS2, CDK15, FAM117B, NBEAL1, LOC100132669, NDUFS1, EEF1B2, ENSG00000279220, AC008269.1, AC083900.1, PTH2R, UNC80, KANSL1L, AC006994.2,
ENSG00000289002, VWC2L-IT1, AC072062.1, AC122136.1, XRCC5, RNF25, STK36, PRKAG3, FEV, MIR375, CFAP65-AS1, NHEJ1, STK16, GLB1L, PTPRN, SPEG, ASIC4, MIR3132, AC009955.3, AC009955.2, CT75, WDFY1, ENSG00000286239, NYAP2, HTR2B,
AC017104.1, CHRND, DGKD, AC097713.3, AC097713.1, AC084030.1, SCLY, HDAC4, HDAC4-AS1, LINC02991, LOC105373973, ING5, NEU4, FAM240C, TRIB3, RSPO4, AL117335.1, NOP56, MIR1292, CPXM1, ENSG00000241690, C20orf141, MRPS26, ENSG00000274949, RNU1-55P,
CHGB, ENSG00000215589, HAO1, MKKS, MIR6870, ENSG00000230990, ZNF133, RN7SL690P, NXT1, ABHD12, GINS1, NANP, ZNF337-AS1, HM13-AS1, MIR3193, ENSG00000286311, ZNF341, LOC124904890, ASIP, AHCY, PROCR, GDF5, CEP250, SPAG4, RBM39,
ENSG00000289872, SCAND1, AL035420.1, AL035420.3, AAR2, TGIF2, TGIF2-RAB5IF, AL035665.2, PLCG1, PLCG1-AS1, MYBL2, PIGT, ACOT8, ZSWIM3, SLC35H1, LOC124904917, ZMYND8, ENSG00000289848, ENSG00000234967, AL121888.1, KCNB1, SNAI1, PEDS1, AL161937.1, LINC01275,
AL133230.1, RIPOR3-AS1, ADNP, ADNP-AS1, ENSG00000287886, AC006076.1, LOC105372686, NKILA, AL365229.1, SS18L1, ENSG00000130703, LAMA5, CABLES2, YTHDF1, LOC105372725, SRMS, MYT1, IQSEC3P3, AF212831.1, LINC00320, AP000233.1, LINC00158, JAM2, AP001439.1, AP001596.1,
MIR4759, ENSG00000178457, TIAM1, SOD1, ENSG00000234509, SYNJ1, PAXBP1-AS1, IFNAR1, ENSG00000289238, CRYZL1, CLDN14-AS1, ENSG00000289221, DSCR9, AP001432.1, DYRK1A, AP001437.1, AP001437.2, KCNJ6, AP001628.2, WDR4, NDUFV3, PKNOX1, PDXK, AP001062.3, PTTG1IP,
ENSG00000288885, LSS, MCM3AP-AS1, C21orf58, ADA2, MIR648, ENSG00000286367, HIRA, MRPL40, CLDN5, ARVCF, RNY1P9, CRKL, LRRC74B, ENSG00000206145, ENSG00000290799, YDJC, ENSG00000284630, AP000553.9, PRAME, PRAME-AS, ENSG00000224277, AP000350.6, ENSG00000225098, SPECC1L,
ENSG00000215464, SPECC1L-ADORA2A, AP000355.1, KIAA1671, CRYBB2, ENSG00000232050, HPS4, SRRD, CRYBB1, MIAT, LOC105372980, PITPNB, TTC28-AS1, ENSG00000277460, RNU6-1219P, AL031186.1, CABP7, CABP7-DT, CASTOR1, ENSG00000248751, SEC14L6, SLC35E4, LIMK2, ENSG00000213888, PISD,
ENSG00000227813, RBFOX2, Z95114.2, ENSG00000229088, MYH9, MYH9-DT, NCF4-AS1, DDX17, APOBEC3D, SYNGR1, MIEF1, ATF4, TNRC6B, ADSL, ENSG00000284431, ENSG00000272834, MCHR1, RBX1, RANGAP1, SEPTIN3, NDUFA6, NDUFA6-DT, AL021878.2, TCF20, LOC101927344,
POLDIP3, Z93241.1, RNU12, A4GALT, PACSIN2, SCUBE1-AS1, Z85994.1, PRR5, Z82243.1, LOC124905134, NHIP, Z82202.2, AL671710.1, PIM3, MIR6821, PANX2, AL022328.1, PPP6R2, U62317.2, ENSG00000251322, ENSG00000288831, MRPS10P2, BHLHE40, BHLHE40-AS1, MIR4790,
AC077690.1, LMCD1, ENSG00000227110, OGG1, TATDN2, ENSG00000289763, ATP2B2, ATG7, RN7SL147P, TSEN2, IQSEC1, HACL1, BTD, AC090945.1, AC090948.2, AC099753.1, RARB, AZI2, ZCWPW2, ENSG00000283563, RBMS3-AS2, OSBPL10, ZNF860, CMTM7, CNOT10,
CRTAP, STAC, MLH1, EPM2AIP1, GOLGA4, GOLGA4-AS1, ENSG00000288972, ENSG00000231243, ENSG00000284669, CSRNP1, AC092053.2, SLC25A38, AC104850.2, ZNF620, CTNNB1, SS18L2, SEC22C, ENSG00000289558, ZBTB47, ENSG00000230084, LARS2, LRRC2, TMIE, SETD2, ENSG00000227398,
SMARCC1, NME6, ENSG00000289043, IP6K2, KLHDC8B, GPX1, BSN, BSN-DT, ENSG00000244730, INKA1, CAMKV, GNAI2, HYAL3, NAA80, AC096920.1, IQCF5-AS1, ENSG00000285685, AC115282.2, ENSG00000286353, TASOR, FAM107A, ENSG00000224479, ENSG00000241101, PRICKLE2, ADAMTS9-AS2,
ADAMTS9, EOGT, ARL6IP5, FOXP1, MIR1284, EIF4E3, CCDC137P1, LINC00870, AC134508.2, PDZRN3, FAM86DP, LINC02018, RPL23AP49, ROBO1, AC108690.1, GBE1, CGGBP1, ZNF654, LOC128031834, EPHA3, PROS1, CPOX, ENSG00000232830, ZBTB11, ZBTB11-AS1,
CEP97, NXPE3, ENSG00000241754, RNU6-461P, FCF1P3, LOC105374042, CD200R1, ENSG00000240751, TIGIT, ENSG00000242816, B4GALT4, ARHGAP31, RPS26P21, TMEM39A, LRRC58, BTNL12P, PDIA5, MIR7110, SEC22A, ENSG00000244286, SLC12A8, SNX4, OSBPL11, ENSG00000242001, LINC02614,
CHCHD6, PRR23E, ENSG00000243016, RPN1, ENSG00000243022, ENSG00000290241, GSTO3P, ATP2C1, LOC100420298, ASTE1, NEK11, ENSG00000250129, ENSG00000289118, TMEM108, BFSP2-AS1, TOPBP1, ENSG00000291042, ANAPC13, CEP63, ENSG00000288700, PCCB, SLC25A36, SPSB4, ENSG00000249540, TFDP2,
AC131210.1, DIPK2A, LINC02032, AC092958.4, AC092958.3, AC092958.2, CPB1, ENSG00000239408, WDR70P1, ENSG00000282502, LINC01998, SIAH2, ENSG00000289005, MBNL1, MBNL1-AS1, SLC33A1, ENSG00000284952, LOC105374174, CCNL1, VEPH1, IQCJ-SCHIP1, NMD3, SPTSSB, AC131211.1, LINC01322,
BCHE, PDCD10, SERPINI1, GOLIM4, AC069243.1, ACTRT3, AC078802.1, SEC62, FHL1P1, SKIL, SLC7A14, AC026355.3, RN7SKP265, ENSG00000241098, MCCC1, DVL3, AP2M1, ABCF3, LINC02054, LINC02069, ENSG00000229704, EHHADH, SENP2, LINC02052, SST,
LPP, PYDC2, AC080129.1, HES1, LINC02037, TMEM44, ENSG00000229334, AC106706.1, LINC01968, AC106706.2, LINC01972, MIR3137, UBXN7, ENSG00000232065, AC128709.1, ENSG00000289983, MAEA, ENSG00000249673, MSANTD1, CRMP1, ENSG00000289414, ENSG00000288588, WFS1, MAN2B2, S100P,
TBC1D14, MIR95, SH3TC1, PACRGL, RPL31P25, AC092440.1, SMIM20, LINC02357, CCKAR, TBC1D19, ENSG00000251325, LOC100533708, UBE2K, LIMCH1, LINC00682, GRXCR1, RN7SKP82, GABRG1, SLC10A4, OCIAD1, DCUN1D4, SNORA26, DANCR, LOC107986281, MIR4449,
AC110792.2, CHIC2, ENSG00000287534, CLOCK, AASDH, ENSG00000269921, ENSG00000283156, ENSG00000290817, PAICS, PPAT, AC096588.1, LINC02271, LINC02232, YTHDC1, ADAMTS3, G3BP2, CCDC158, BMP2K, BMP2K-DT, ANTXR2, PRKG2-AS1, ENSG00000250546, WDFY3-AS1, WDFY3-AS2, AC108021.1,
ARHGAP24, C4orf36, AFF1, NUDT9, PYURF, PIGY, PIGY-DT, HERC3, NAP1L5, FAM13A, CCSER1, ATOH1, MTTP, TRMT10A, NFKB1, AF213884.3, UBE2D3, ENSG00000246560, PPA2, GSTCD, INTS12, CYP2U1, CYP2U1-AS1, LOC105377366, ENSG00000288691,
NEUROG2, ANK2-AS1, MIR8082, CAMK2D, NDST3, SNHG8, SNORA24, PRSS12, ENSG00000230671, SEC24D, ENSG00000250183, PRDM5, CCNA2, BBS12, ENSG00000224786, NUDT6, AC133530.1, MFSD8, ABHD18, LARP1B, LOC101927259, SCLT1, C4orf33, PCDH10, PCDH10-DT,
ENSG00000251291, LINC02511, AC131956.3, SLC7A11, ENSG00000288785, RAB33B, RAB33B-AS1, ENSG00000145391, MAML3, ELMOD2, LINC02432, INPP4B, USP38, USP38-DT, AC097658.3, ENSG00000249741, GUSBP5, AC097372.1, SLC10A7, RFPL4AP4, AC108168.1, DCLK2, ENSG00000183432, AC093599.1, TMEM131L,
AC079298.2, GUCY1B1, AC096736.1, GRIA2, AC093817.2, TMEM192, PALLD, AC080188.1, NEK1, CLCN3, ENSG00000229204, GALNTL6, HMGB2, ENSG00000288728, AC012055.1, ENSG00000289520, ENSG00000249084, AC108142.1, MIR1305, AC079766.1, RNU6-335P, STOX2, CENPU, FAM149A, ENSG00000250971,
ZDHHC11, AC122719.2, SLC6A19, MED10, ENSG00000287031, ENSG00000248537, LINC02112, ENSG00000278874, LINC02213, ENSG00000250106, ENSG00000251196, DAP, DAP-DT, LINC01194, LOC105374655, AC020980.1, LINC02150, RNA5SP179, LOC646012, H3P17, H3P21, AC091946.2, ENSG00000213430, ENSG00000249206, ENSG00000286961,
LOC124900957, ENSG00000290548, SLC1A3, C7, OXCT1, ENSG00000248668, AC104119.1, HCN1, GPBP1, ENSG00000289152, DEPDC1B, ENSG00000287434, LINC03122, ENSG00000249057, PIK3R1, ENSG00000248884, CCNB1, AC010273.2, CARTPT, TNPO1, LINC01332, HEXB, ENC1, CERT1, POLK,
AGGF1, ENSG00000285000, DMGDH, BHMT2, ENSG00000250330, ENSG00000251675, HAPLN1, CCNH, ENSG00000285190, LOC102724637, POLR3G, MBLAC2, ARRDC3-AS1, ENSG00000250049, ENSG00000249776, ENSG00000248528, AC026408.1, NR2F1-AS1, GPR150, RHOBTB3, FAM174A, FAM174A-DT, MACIR, FBXL17, ENSG00000286503,
RNU6-47P, MIR548F3, RN7SKP57, NREP, APC, KCNN2, ENSG00000250472, TRIM36, SEMA6A-AS2, AC093206.1, DMXL1, ENSG00000249494, SRFBP1, ZNF474-AS1, CEP120, AC113398.2, ZNF608, AC109471.1, LINC02039, C5orf63, ENSG00000279446, ACSL6, ENSG00000197536, ENSG00000283782, LINC02863,
RAD50, C5orf15, SKP1, JADE2, TXNDC15, IL9, HNRNPA0, HSPA9, SIL1, MATR3, PURA, APBB3, SLC35A4, MIR6831, WDR55, ENSG00000288892, PCDHGC3, DIAPH1-AS1, ARAP3, AC005753.3, RBM27, RBM27-POU4F3, SPINK9, ARHGEF37, ENSG00000251583,
SLC26A2, PDGFRB, NDST1, SLC36A1, SPARC, HAND1, LOC100128833, CNOT8, FAXDC2, LOC124901122, RNF145, HMMR, AC010291.1, AC008705.2, RARS1, ENSG00000288615, DUSP1, LOC105377730, STC2, BOD1, CPEB4, NSG2, ENSG00000250256, CPLX2, TSPAN17,
UNC5A, ENSG00000279821, SQSTM1, TRIM52, ENSG00000248275, EXOC2, ENSG00000271727, AL392183.1, ENSG00000280423, ENSG00000232654, PSMG4, AL138831.2, ENSG00000288904, CDYL, RPP40, LYRM4-AS1, ENSG00000220446, FARS2-AS2, SMIM13, AL139807.1, AL022098.1, AL022396.1, ENSG00000285639, MYLIP, ENSG00000217078,
RNU6-1114P, STMND1, FAM8A1, ENSG00000286885, NGRNP4, DCDC2, C6orf62, LINC02828, CMAHP, SLC17A2, LINC02980, H3C1, H2BC5, ENSG00000289117, ENSG00000291338, H2BC6, LINC00240, GUSBP2, H4C9, ENSG00000290032, ZNF184, AL021918.5, H2AC13, H4C13, ENSG00000273712,
COX8CP1, TRIM26, ABCF1, ENSG00000290047, PPP1R18, NRM, ABHD16A, LSM2, SKIC2, NELFE, WHR1, DXO, PBX2, LINC03219, ENSG00000289559, BRD2, AL645941.1, COL11A2, ITPR3, IP6K3, HMGA1, ENSG00000288879, MAPK14, ENSG00000204110, DNAH8,
ENSG00000236355, LRFN2, ENSG00000237947, NFYA, OARD1, AL365205.4, TRERF1, TBCC, BICRAL, PEX39, CNPY3, ENSG00000287825, PEX6, PTK7, MAD2L1BP, GTPBP2, VEGFA, LINC01512, SCIRT, HSP90AB1, CDC5L, GSTA4, RN7SK, ELOVL5, AL034374.1,
ENSG00000231441, SCAT8, ENSG00000227706, ENSG00000219085, EEF1A1, IMPG1, ENSG00000231533, PGM3, RWDD2A, RIPPLY2, AL139232.1, PKMP3, ENSG00000224944, RPL5P19, FAXC, PNISR, ENSG00000228506, GRIK2, ENSG00000217120, U4, ATG5, BEND3, SCML4, CD164, AL359711.2,
SLC22A16, CDK19, AMD1, SLC16A10, FYN, FYN-DT, ENSG00000281613, FCF1P10, ENSG00000289198, ENSG00000228624, HS3ST5, TRAPPC3L, KPNA5, TBC1D32, LOC124901391, NCOA7, TRMT11, ARHGAP18, LINC00326, MAP7, PEX7, NHEG1, IFNGR1, HEBP2, ENSG00000215878,
ABRACL, CITED2, AIG1, ENSG00000289850, ENSG00000289851, AL138916.2, STXBP5-AS1, MTHFD1L, AL133260.2, DCPH1, RMND1, CLDN20, TFB1M, ENSG00000218596, ENSG00000288910, SERAC1, GTF2H5, LOC124901447, LINC02901, AGPAT4, AL445307.1, PRR18, AL353747.2, AL596442.4, LOC102724511,
LOC105378153, AC093627.7, DNAAF5, AC073957.1, TMEM184A, ELFN1-AS1, ENSG00000288792, AP5Z1, RADIL, WIPI2, ACTB, ENSG00000235944, ENSG00000291099, SNORA80D, EIF2AK1, USP42, CYTH3, UMAD1, ENSG00000283549, GLCCI1, ICA1, PHF14, VWDE, ETV1, ENSG00000226522,
FERD3L, ITGB8-AS1, CDCA7L, LINC03007, SNX10-AS1, KIAA0087, ENSG00000280255, HIBADH, AC004549.1, JAZF1, ENSG00000234336, ENSG00000227014, FKBP14, MTURN, ZNRF2, NOD1, ENSG00000196295, ENSG00000281039, FLJ20712, AC008080.2, LINC03013, AC007327.2, ANLN, MATCAP2, ENSG00000106540,
RALA, AC004837.4, AC004837.2, STK17A, ENSG00000229497, POLR2J4, ENSG00000273432, ENSG00000290872, GCK, H2AZ2, H2AZ2-DT, LINC03211, DDC, ZNF713, CRCP, ENSG00000290090, TPST1, LOC100996437, ENSG00000230295, AC069280.2, ELN, PMS2P2, STAG3L1, HSPB1, ENSG00000289059,
CCDC146-AS1, PHTF2, TMEM60, ENSG00000281008, GNAI1, CACNA2D1, PCLO, SEMA3A, SEMA3D, ABCB1, GATAD1, TMBIM7P, CDK6-AS1, SGCE, DLX6, MCM7, AP4M1, STAG3, GPC2, PMS2P1, ENSG00000272752, ENSG00000290682, ENSG00000289760, UFSP1, SERPINE1,
CLDN15, ENSG00000232445, SH2B2, ENSG00000239969, NAMPT, NAMPT-AS1, CCDC71L, ENSG00000243193, CBLL1, CBLL1-AS1, NRCAM, PNPLA8, DOCK4, ZNF277, IFRD1, LOC128031837, ENSG00000288640, LSMEM1, ENSG00000223646, SAMTOR, LOC107986837, ENSG00000270997, ENSG00000004866, ST7-OT4, ENSG00000275359,
ENSG00000277583, ENSG00000287829, LSM8, FAM3C, ENSG00000213310, RNU6-296P, AC073323.1, AC000372.1, SND1, ENSG00000240790, PRRT4, MIR96, MIR183, CPA2, LINC-PINT, MKLN1, CHCHD3, EXOC4, AKR1B1, CALD1, CYREN, AC083862.3, RNU6-223P, LOC124900235, DGKI,
ENSG00000289438, ATP6V0A4, ZC3HAV1L, RNU1-58P, DENND2A, ENSG00000285904, TAS2R5, TRBV6-1, ENSG00000242771, TRBV5-3, TRBV10-2, TRBV6-5, TRBV13, TRBV23-1, TRBV25-1, TRBV30, ENSG00000289938, ZYX, FAM131B-AS2, MIR6892, LOC124901766, ENSG00000286171, AC073140.2, RNY1, GHET1,
ZNF786, SSPOP, ABCB8, AC010973.1, TMUB1, WDR86, PRKAG2, ENSG00000290095, DPP6, DYNC2I1, AC004908.3, AC026950.2, ARHGEF10, ANGPT2, GS1-24F4.2, XKR5, DEFB1, ENSG00000291048, TNKS, SOX7, MIR1322, FAM167A, NEIL2, FDFT1, AC107918.5,
DEFB136, DEFB130B, DEFB130A, VPS51P19, AC106845.1, RNA5SP255, VPS37A, CNOT7, SLC7A2, AP006248.6, MIR548V, MTUS1, FGL1, LOC124900256, ENSG00000253335, GFRA2, DMTN, HR, HRURF, AC087854.1, AC037459.4, SORBS3, RHOBTB2, CHILL1, ENSG00000289461,
NEFM, AF106564.1, AC107373.2, NEFL, ENSG00000215288, ZNF395, HMGB1P23, AC084262.1, SARAF, AC044849.1, TTI2, SNORD13, ENSG00000253232, ENSG00000286693, LOC124902062, LINC01605, AC048387.1, AC104393.1, SFRP1, NKX6-3, ENSG00000289921, ANK1, PLAT, DKK4, MCM4,
ENSG00000286878, RNU6ATAC32P, RPS20, SNORD54, ENSG00000253603, ASPH, MIR4470, ADHFE1, ENSG00000285791, AC009879.4, TRPA1, RDH10-AS1, STAU2-AS1, PI15, ENSG00000270866, LINC01109, STMN2, HEY1, LINC01607, TPD52, RPS5P5, FABP5, ENSG00000254027, SNX16, LINC02235,
NECAB1, OTUD6B, OTUD6B-AS1, RN7SKP231, AC022695.3, NDUFAF6, PLEKHF2, MTERF3, PTDSS1, ENSG00000253912, ENSG00000253395, ENSG00000202360, AP001330.1, ENSG00000253669, DCSTAMP, RNA5SP275, ENSG00000289094, TRPS1-AS1, CCN3, AC108136.1, AC016405.2, AC090198.1, SQLE, SQLE-DT, ENSG00000253438,
ENSG00000278324, MIR1206, ENSG00000229140, LOC124902026, NDRG1, LOC101927798, LOC101927845, AC046195.2, KCNK9, LOC105375781, PTK2, DENND3, LINC01300, ENSG00000271959, THEM6, LNCOC1, AC108002.1, LY6E, ENSG00000247317, MINCR, TOP1MT, PLEC, ENSG00000204791, RCL1, ENSG00000233367,
AL161443.1, ENSG00000288042, TYRP1, LURAP1L, MPDZ, ENSG00000288556, NFIB, ZDHHC21, TTC39B, SNAPC3, SAXO1, RRAGA, ENSG00000231909, FOCAD, FOCAD-AS1, AL161628.1, AL513317.1, TUSC1, IFT74, PLAA, C9orf72, KCTD10P1, MIR873, DNAJA1, APTX,
NFX1, AQP3, PTENP1, PTENP1-AS, UBE2R2, MYORG, RPP25L, DNAJB5, VCP, RUSC2, ENSG00000288586, CLTA, ZBTB5, SHB, ENSG00000223716, FAM240B, LOC124906869, RNA5SP283, LINC01410, AL512625.3, ENSG00000184523, AL512625.2, ENSG00000289159, AL451127.1, VPS13A,
ENSG00000270627, TLE4, ENSG00000270691, AL162726.1, FRMD3, NTRK2, ISCA1, TUT7, LINC02872, CTSL, SECISBP2, LINC03062, DIRAS2, IPPK, WNK2, ENSG00000204352, ENSG00000290685, FAM120AOS, PTCH1, AL354861.3, LOC112268039, RNU6-1160P, ENSG00000159712, ENSG00000235494, ENSG00000228174,
TSTD2, NCBP1, TBC1D2, TGFBR1, AL359710.1, ALDOB, RNA5SP291, FSD1L, ENSG00000234323, ENSG00000226825, KLF4, CTNNAL1, DNAJC25, DNAJC25-GNG10, LRRC37A5P, RGS3, AKNA, ENSG00000234692, RN7SKP128, RN7SKP125, CDK5RAP2, GSN, STOM, LOC102723324, RBM18,
MRRF, RC3H2, RABEPK, GAPVD1, AL589923.1, AL161908.2, ZBTB43, ANGPTL2, MIR199B, CERCAM, DYNC2I2, ZDHHC12, ENSG00000223478, ENDOG, PTPA, AL161785.2, AL353803.2, LOC124900275, AL391056.2, NTMT1, C9orf50, ENSG00000234789, AL158207.2, HMCN2, ABL1,
PLPP7, GTF3C5, LOC105376306, SURF4, STKLD1, AC002101.1, SARDH, BRD3OS, RXRA, MIR4669, FCN1, OLFM1, LCN1, LINC02846, CCDC187, CARD9, ENSG00000289701, MIR126, AGPAT2, NPDC1, SAPCD2, MAN1B1, MAN1B1-DT, LRRC26, MIR3621,
ENTPD8, EHMT1, GTPBP6, FAM9B, GPM6B, GEMIN8, LOC124905258, CNKSR2, ACOT9, KLHL15, ZFX, ZFX-AS1, RNU1-142P, DYNLT3, AF241728.1, MID1IP1, AF241728.2, ENSG00000238123, ENSG00000289122, ENSG00000289570, BCOR, LINC03099, MED14, ENSG00000234636, CASK,
ELK1, TBC1D25, SUV39H1, HDAC6, PCSK1N, PQBP1, TIMM17B, ENSG00000279422, PLP2, SMC1A, RIBC1, MAGED2, ARHGEF9, LOC128031833, AMER1, AL356317.2, PJA1, LINC00269, EDA, DGAT2L6, OGT, ENSG00000233484, DRP2, ARMCX4, ENSG00000279587,
DOCK11, TMEM255A, ENSG00000287776, CHCHD2P1, UTP14A, ZNF280C, FIRRE, RAP2C, PLAC1, FHL1, ENSG00000176289, AC244197.2, BGN, HAUS7, ENSG00000260081, CCNQ, ENSG00000232725, SRPK3, L1CAM, AVPR2, ENSG00000284987, ARHGAP4, TMEM187, RPL10, AC245140.2,
TAFAZZIN, FAM50A, UBL4A, FAM3A, FUNDC2

Transcription factor: HAND2 (heart and neural crest derivatives expressed 2)
